neddylation
Homo sapiens, Harmonizome dataset GeneRIF Biological Term Annotations

Set type: biological term
Association: gene-biological term associations from literature-supported statements describing functions of genes
Measurement: association by literature curation

Genes (21):
CAND1 CUL1 DCUN1D1 DCUN1D3 DCUN1D5 EGFR FBXO11 IKBKG MDM2 NEDD8 RBX1 RNF111 RPL11 SKP2 TP53 TP53BP2 TRIM40 TRIP12 TSPYL2 UBA3 UBE2M
